Gene set: SW1573
Species: Homo sapiens
Database: Harmonizome dataset CCLE Cell Line Gene Expression Profiles
Set type: cell line
Association: gene-cell line associations by differential expression of gene across cell lines
Measurement: gene expression by microarray

High expression (303):
KRABD5, ZNF583, ZNF100, ZNF680, ZNF461, MAMDC2, ZNF540, CACNA2D3, ZFP30, ZNF582, ZFP28, DNMBP, MAPK8, ZNF571, SGPL1, ZNF569, MAPK9, ZNF260, ZNF92, ZNF345, ZNF404, ZNF267, ABCA11P, CTNNAL1, GNAT2,
ZNF117, TTC29, PSG9, LRTM1, DCLK1, RASGEF1C, ZNF470, ZNF670, ATXN2, LOC51145, CCDC3, ZNF273, BCL2L15, ZNF568, KCMF1, IL1RAPL1, NT5DC3, ZNF430, MAGEB3, SUGCT, SLFN12, ZDHHC18, ZNF678, ZNF566, LINC00327,
WBP1L, CDC42BPA, PTPN1, ZNF527, GPATCH11, ZNF519, MID1, ZNF10, AHCTF1, LOC100505715, CRY1, NSMF, COL13A1, IVNS1ABP, PUS7, FAM169A, LSM2, FEZ2, PURA, CCDC152, SAMD4A, SNAP47, LOC100288911, TRAF6, ZNF669,
CCNG1, SPATA22, FAM216A, MACF1, ZNF708, SMIM3, ULK2, CD160, ZNF300P1, UNKL, SH3BP5L, PSMB6, WDR70, FARP1, IAH1, SLC13A5, KIAA0825, LINC02901, NEBL, ANKRD18A, IMMT, TIGD6, ZNF738, HOXB8, PHF7,
NEK6, TESMIN, PRKAG2, FKTN, LATS2, ZNF268, CASS4, ZNF354A, NFXL1, INSIG2, MYH2, SLC35F3, KIF1C, RNF115, CHST14, ZNF891, ZMYND10, KISS1, ZNF573, LMBR1, RWDD1, ENTREP2, ZNF124, CLTC, LIMA1,
ASB4, PPARD, ENTPD4, TSPYL1, LOC100506895, GATC, LOC100505942, MRPL14, CNNM1, PRKCE, GFPT2, CENATAC, ZNF528, CETN3, ADRA2C, EIF5A2, CUTA, ZNF721, KHDC1, EVA1A, PSG2, LOC401068, PSG5, NDUFA7, CDK15,
MYL2, SPA17, DDB2, NSD1, RAD23B, LOC100268168, NXN, GZMB, PSG1, PHF10, MSANTD3, CDC25C, IAPP, SLC4A1AP, DUSP14, XPA, SLCO1B3, PSPH, NLRP3, ZNF84, CACNG8, TLL2, TRIM23, SFMBT1, NRG1,
OOEP, CCDC170, RAD17, TMEM245, CLUHP3, ABL2, MARCHF4, ALOXE3, ARL3, KIF3A, ATP6V0A4, MOK, PPP2R2C, ZNF846, AZIN1, KIAA0232, TMEM18, ADCK2, ADAMTSL4, NFE2L3, C16orf95, TMEM212, TAS2R10, WNK4, ZNF529,
BEAN1, GTF2IRD1, EVA1C, ZNF655, BRD8, TXNRD2, VSTM1, SCN5A, NDUFS7, VPS53, SMYD4, SMAD5, MLH3, RPS6KL1, EID3, KIF17, WDR27, WDR37, ZNF502, ZSCAN5A, TSPAN5, RPGRIP1L, TSPAN14, SLC25A24, GLI3,
ATP6AP1L, TRPV3, SBNO1, AMH, ANKRD1, LHX6, MSX1, GNA11, ZNF883, LOC727924, ASXL1, ARB2A, ZDHHC22, CDHR3, CDC23, CTPS1, SLC2A3, MPP4, ZNF701, CFAP184, SLCO1B1, SLC30A6, GBX2, STAT3, TEAD1,
PROSER2, ROPN1L, TTC33, ZNF217, LOC100128653, JUN, STX8, SPRYD7, MTX3, RUFY2, NOM1, NKX3-2, RAB3B, TMEM106C, TMEM42, ZNF32, TGM4, TRAV5, PHLPP2, C1orf52, NLRP5, STIL, TASOR, DRC8, VIP,
NKX2-3, PRDM16, PFKP, COLGALT2, CLPTM1L, MED7, LINC00173, LOC100132356, SNRNP27, BABAM2, SPAG1, EID2B, GTF2H5, NMT2, RBM24, ZNF331, ZFP14, WLS, NXNL2, CYS1, AP2B1, QTGAL, ITGB1BP1, TUBG2, ZNF501,
MYBL1, BMP10, CSN1S1

Low expression (224):
RRP7A, ITGAX, EYA3, OLFML1, NIPSNAP1, LELP1, GJD4, LPL, HOXD11, DERL3, PPP2CB, CDC37, ADAM2, LOC388780, PRR29, AA06, ZNF544, CD81, UMODL1-AS1, GNG3, ME2, GPR25, FIGN, KRTAP4-2, LOC100507562,
IL4, LOC285740, FBXO7, SMARCB1, PRR18, MASP1, OR10A4, TMEM165, WNT7A, USE1, RAMP2, DHRS1, BABAM1, RAB6A, SETD6, MGC45800, EPYC, LPO, ARMCX4, PTPRN, CPA5, TMEM80, DDX49, OSTCP1, ZBTB32,
FBXL12, SLC1A6, ZNF274, ZDHHC21, LINC00305, ALX3, HOOK2, MEPE, LOC645321, PRG3, TASL, GDPD2, NDUFB7, LOC388692, ATP10B, LMO1, LOC284578, XIRP1, FAM9B, ABT1, ACAN, ATP13A1, DPYSL5, SLC52A3, MEX3C,
LINC03040, PPAN, H2BC5, AMMECR1, HSPA6, GORASP2, CFAP100, CD8B, FAM32A, C3orf36, KRT25, PNPLA2, LINC00494, PES1, SLC8A2, C3orf22, ZDHHC6, OTUB1, MCHR1, PPP1R8, SLC67A2, TPMT, TDRD10, GUCY2C, TEF,
ZNF558, CPNE1, NF2, CCDC60, HEYL, PCDHGB5, LSP1, COX6B1, TRIM27, GUCA2B, PDLIM5, ZBTB22, GPER1, CPA6, VMA22, ALOX12P2, CCDC120, ZBTB7B, TBC1D10A, SLC9A1, CORO6, CTSE, SIAH2, TSPEAR, LOC100506469,
C22orf46P, FBLN5, KLHL31, ACOXL, NFKBIL1, TFPT, TBX10, TTLL12, TMEM164, KIRREL3, AGTR2, SULT4A1, CLDN8, C1QTNF2, GYS1, MYO7A, MTARC1, GPATCH3, CASP14, RAB2B, HHLA1, KCNH3, PIRT, ERGIC3, DCTN6,
PARP8, SH3BP1, R3HDML, ATAD3B, C7, KLLN, CNGB3, RDH12, GPR68, TRMT2A, BATF2, TMEM105, SERPINI1, ARSL, WDR83OS, DDOST, LYPLA2, CD207, PLIN4, BRD4, LRFN2, IL10RA, EDRF1, METTL21C, SMAD4,
TGM7, DNHD1, H2BC1, IFNA21, LOC151174, TUBGCP2, VSNL1, CXCL3, OR3A3, SPAG6, KCNA1, SPATA31H1, XBP1, DMTN, ELOF1, ANKRD24, ADPRH, CELF3, CSH2, SGCZ, LGALS2, CCDC134, NFKBIA, CRYBA4, PLEKHA4,
MGST2, OR52A1, KCNIP2, LINC00052, NOL12, TRIM31, SWSAP1, PLCH1, BTN1A1, ICAM4, U2AF1L4, RNASE3, TPSAB1, PNOC, SPRY3, TRIM26, SMOC1, CARD14, WDR93, FHOD1, FGF19, LUZP2, CNTN4, ACTR3C
